Organism: Rattus norvegicus
Source: Alliance of Genome Resources disease annotations
Evidence codes: IEA electronic annotation

Associated genes (1):
- Trpm4 (transient receptor potential cation channel, subfamily M, member 4): implicated via orthology, IEA based on TRPM4 (Hsa)

Disease: progressive familial heart block type IB
A progressive familial heart block characterized by that has material basis in heterozygous mutation in the TRPM4 gene on chromosome 19q13.
Identifier: DOID:0111076
Synonyms: PFHB1B; PFHBIB; progressive familial heart block type 1B
Parent terms: is a autosomal dominant disease; is a Progressive Familial Heart Block Type I
